interleukin-11 binding (GO:0019970)
Mus musculus, miEAA, GO Annotations indirect mature

microRNAs (10):
- mmu-miR-1199-5p
- mmu-miR-130a-3p
- mmu-miR-142a-3p
- mmu-miR-149-5p
- mmu-miR-155-5p
- mmu-miR-1896
- mmu-miR-1934-5p
- mmu-miR-24-3p
- mmu-miR-301b-3p
- mmu-miR-425-5p
